Organism: Danio rerio
Source: singleCellBase
Tissue: Retina

Markers, PMID 33004674 (6):
- cdkn1cb (cyclin dependent kinase inhibitor 1Cb)
- slc32a1 (solute carrier family 32 member 1)
- slc6a1b (solute carrier family 6 member 1b)
- cdkn1ca (cyclin dependent kinase inhibitor 1Ca)
- gad2 (glutamate decarboxylase 2)
- slc6a1a (solute carrier family 6 member 1a)

Cell type: Gabaergic acs, Retina
Papers: Gene regulatory networks controlling vertebrate retinal regeneration
